PSORS1C3 (Homo sapiens): relations recorded in curated interaction databases

PSORS1C3 interacts with HNRNPH1 (BioGRID) [PMID 26760575].